Organism: Saccharomyces cerevisiae S288C
Source: Gene Ontology annotations
Aspect: molecular function
Evidence codes: IBA biological aspect of ancestor; IDA direct assay; IEA electronic annotation; IMP mutant phenotype

Genes annotated directly (2):
- POX1 (acyl-CoA oxidase): enables, IEA; IBA
- PRY1 (sterol-binding protein): enables, IDA PMID:28365570; IMP PMID:28365570

Further genes annotated to more specific terms (1):
GCV3

GO term: fatty acid binding
Binding to a fatty acid, an aliphatic monocarboxylic acids liberated from naturally occurring fats and oils by hydrolysis.
Identifier: GO:0005504
Parent terms: is a lipid binding; is a monocarboxylic acid binding
Child terms with annotated genes: lipoic acid binding (1)
